# Human alphaherpesvirus 2 serine/threonine protein kinase US3 (gene: US3)

Organism: Homo sapiens
Source: Enrichr library Virus-Host PPI P-HIPSTer 2020
Set type: human proteins that interact, or are predicted to interact, with a virus or viral protein
Resource: http://phipster.org/

Genes (767):
A8MQB9, A8MYG8, AAK1, ABL1, ABL2, ABTB1, ACVR1, ACVR1B, ACVR1C, ACVR2A, ACVR2B, ACVRL1, ADCK1, ADGRG2, ADRB2, AGAP5, AKT1, AKT2, AKT3, ALK, ANK1, ANK2, ANK3, ANKAR, ANKDD1A,
ANKDD1B, ANKFY1, ANKHD1, ANKK1, ANKMY2, ANKRD16, ANKRD17, ANKRD19P, ANKRD20A4P, ANKRD20A5P, ANKRD20A8P, ANKRD22, ANKRD26P1, ANKRD28, ANKRD29, ANKRD30A, ANKRD31, ANKRD34B, ANKRD36, ANKRD36B, ANKRD49, ANKRD52, ANKRD55, ANKRD61, ANKRD63,
ANKRD65, ANKRD66, ANKS1A, ANKS1B, ANKS3, APOA5, APP, ARAF, ARHGAP23, ARHGAP32, ARHGEF11, ARHGEF4, ARRB2, ASAP1, ASB11, ASB12, ASB14, ASB15, ASB16, ASB18, ASB2, ASB3, ASB4, ASB5, ASB6,
ASB7, ASPG, ATM, ATP1B1, ATXN3, AURKA, AURKB, AURKC, AXIN1, AXL, B2M, BAG3, BARD1, BCCIP, BCORL1, BCR, BLK, BMP2K, BMPR1A, BMPR1B, BMPR2, BMX, BRAF, BRCA1, BRF1,
BRF2, BRSK1, BRSK2, BTK, BUB1B, CAB39, CAB39L, CABLES1, CABLES2, CALM1, CAMK1, CAMK1D, CAMK1G, CAMK2A, CAMK2B, CAMK2D, CAMK2G, CAMK4, CAMKK1, CAMKK2, CAMKV, CAMTA2, CAPN1, CASK, CCNA1,
CCNA2, CCNB1, CCNB2, CCNB3, CCNC, CCND1, CCND2, CCND3, CCNE1, CCNE2, CCNF, CCNG1, CCNG2, CCNH, CCNI, CCNI2, CCNJ, CCNJL, CCNK, CCNL1, CCNL2, CCNO, CCNP, CCNQ, CCNQP1,
CCNT1, CCNT2, CCNY, CCNYL1, CCNYL2, CCNYL3, CD28, CD8A, CDC42BPB, CDC42BPG, CDK1, CDK10, CDK11A, CDK11B, CDK13, CDK14, CDK16, CDK18, CDK2, CDK20, CDK3, CDK4, CDK5, CDK5R1, CDK5R2,
CDK6, CDK7, CDK8, CDK9, CDKL1, CDKL2, CDKL4, CDKN2A, CDKN2B, CDKN2C, CDKN2D, CELF6, CELSR1, CENPBD1P, CHEK1, CHEK2, CHGB, CHUK, CILK1, CKS1B, CLIP3, CLK2, CLK3, CLK4, CNPPD1,
CNTD1, COBL, COPB1, COQ8A, CPNE7, CPSF7, CSF1R, CSK, CSNK1A1, CSNK1A1L, CSNK1D, CSNK1E, CSNK1G1, CSNK1G2, CSNK1G3, CSNK2A1, CSNK2A2, CSNK2A3, CSNK2B, CTDP1, CTNNB1, CTR9, CUL1, CUL3, CUL4A,
CUL4B, DAAM1, DAPK1, DAPK2, DAPK3, DCLK2, DDR1, DDR2, DDX3X, DIAPH1, DIPK1A, DIPK1B, DIPK1C, DIPK2A, DIPK2B, DOCK5, DUSP10, DYNLL1, DYRK1A, DYRK1B, DYRK2, DYRK3, DYRK4, EGFR, EHMT1,
EHMT2, EIF2AK2, EIF4A3, ELAVL1, EML5, EML6, ENAH, EP300, EPHA1, EPHA10, EPHA2, EPHA3, EPHA4, EPHA5, EPHA6, EPHA7, EPHA8, EPHB1, EPHB2, EPHB3, EPHB4, EPHB6, EPN1, EPS15, ERBB2,
ERBB3, ERBB4, ERN2, ESPN, ESPNL, ESR1, EVL, EZR, FANK1, FASLG, FEM1B, FER, FES, FGFR1, FGFR2, FGFR3, FGFR4, FGR, FKBP10, FKBP11, FKBP1A, FKBP4, FLT1, FLT3, FLT4,
FMNL1, FN1, FRK, FYN, GAB2, GABPB1, GAK, GCHFR, GIN1, GIT1, GIT2, GLI1, GLIS3, GRAP, GRAPL, GRB2, GRK1, GRK2, GRK4, GRK5, GRK6, GRK7, GSK3A, GSK3B, GTF2B,
H2BC21, HACE1, HCK, HDAC1, HGS, HIPK1, HIPK2, HIPK3, HIPK4, HMX1, HNRNPA1, HNRNPA2B1, HNRNPH1, HNRNPM, HNRNPR, HOXA2, HOXB1, HSF5, HSP90AA1, HSP90AB1, HSPA4, HSPA5, HSPA8, HTATSF1, HUNK,
IBTK, IGF1R, IKBKB, IKBKE, IL7R, ILK, INSR, INSRR, IRAK1, IRAK2, IRAK3, IRAK4, IRS1, IRS2, IRS4, ITGA4, ITK, ITPR3, JAK1, JAK2, JAK3, KALRN, KDR, KIDINS220, KIF11,
KIR3DS1, KIT, KSR1, KSR2, LATS1, LATS2, LCK, LHX5, LILRB1, LILRB2, LIMK1, LIMK2, LMTK2, LMTK3, LRRK1, LRRK2, LTK, LYN, MACF1, MAGEA4, MAGI1, MAK, MALT1, MAP2K1, MAP2K2,
MAP2K3, MAP2K4, MAP2K5, MAP2K6, MAP2K7, MAP3K1, MAP3K10, MAP3K11, MAP3K12, MAP3K13, MAP3K14, MAP3K19, MAP3K2, MAP3K3, MAP3K4, MAP3K5, MAP3K6, MAP3K7, MAP3K8, MAP3K9, MAP4K1, MAP4K2, MAP4K3, MAP4K4, MAP4K5,
MAPK1, MAPK11, MAPK12, MAPK13, MAPK14, MAPK15, MAPK3, MAPK4, MAPK6, MAPK7, MAPK8, MAPK8IP1, MAPK8IP3, MAPK9, MAPKAPK2, MAPKAPK3, MAPKAPK5, MAPRE1, MARK1, MARK2, MARK3, MARK4, MAST1, MAST2, MAST3,
MAST4, MASTL, MATK, MCCC2, MEF2A, MEF2C, MELK, MERTK, MET, MEX3C, MGMT, MIB2, MINK1, MIXL1, MKNK1, MKNK2, MMS19, MOS, MSN, MST1R, MUSK, MYC, MYH9, MYLK, MYLK2,
MYLK3, MYLK4, MYO3B, NCF4, NCK1, NDUFA9, NEK10, NEK11, NEK2, NEK3, NEK4, NEK5, NEK6, NEK7, NEK8, NEK9, NFATC4, NFKB1, NFKB2, NFKBIA, NFKBIB, NIM1K, NLK, NOTCH1, NOTCH2,
NOTCH3, NPM1, NPR1, NRBP1, NRBP2, NRK, NTRK1, NTRK2, NUAK1, NUAK2, NUCLEOLIN, NUDT12, NUMA1, OBSCN, OMG, OXSR1, PABPC1, PAICS, PAK1, PAK2, PAK3, PAK4, PAK5, PAK6, PASK,
PBK, PCK1, PDE4D, PDGFRA, PDGFRB, PDIK1L, PDPK1, PDPK2P, PEAK1, PFAS, PFDN1, PFKFB1, PHKG1, PHKG2, PHLDA3, PHLPP1, PIK3R1, PIK3R3, PIM1, PIM2, PIM3, PKDCC, PKM, PKMYT1, PKN1,
PKN2, PKN3, PLA2G6, PLEKHA7, PLK1, PLK2, PLK3, PLK4, PLK5, PLS3, PNCK, PPARGC1A, PPP1R12A, PRKAA1, PRKAA2, PRKAB1, PRKAB2, PRKACA, PRKACB, PRKACG, PRKAR1B, PRKAR2A, PRKAR2B, PRKCA, PRKCB,
PRKCD, PRKCE, PRKCG, PRKCH, PRKCI, PRKCQ, PRKCZ, PRKD1, PRKD2, PRKD3, PRKG1, PRKG2, PRKX, PRKY, PRP4K, PSKH1, PSKH2, PSMB4, PSMB7, PSMD1, PSMD4, PTK2, PTK2B, PTK6, PTPN1,
PTPN7, PTPRR, PXK, RAB24, RAD23B, RAF1, RB1, RBL1, RBL2, RBM20, RBMY1A1, RBMY1E, RET, RIOK2, RIOK3, RIPK1, RIPK2, RIPK3, RIPK4, ROCK1, ROCK2, ROR1, ROS1, RPL27A, RPS6KA1,
RPS6KA2, RPS6KA3, RPS6KA4, RPS6KA5, RPS6KA6, RPS6KB1, RPS6KB2, RPS6KC1, RPS6KL1, RSKR, RUNX1T1, RYK, SBK1, SBK2, SBK3, SCYL1, SCYL2, SCYL3, SF3A1, SFN, SGK1, SGK2, SGK3, SH2D2A, SH3D19,
SH3RF2, SH3RF3, SH3YL1, SHANK3, SHF, SIK1, SIK2, SIK3, SIRT1, SLK, SNRK, SQSTM1, SRC, SRMS, SRPK1, SRPK2, SRSF1, SSH2, STAC, STAC3, STAT1, STAT2, STAT3, STK11, STK16,
STK17B, STK24, STK25, STK26, STK3, STK32A, STK32B, STK32C, STK33, STK35, STK36, STK38, STK38L, STK39, STK4, STK40, STKLD1, STRADB, STYK1, SUMO1, SUMO2, SYK, TANC1, TANC2, TAOK1,
TAOK2, TAOK3, TAP2, TARS1, TBCK, TBK1, TEC, TEK, TERB1, TESK2, TEX14, TGFBR1, TGFBR2, TIE1, TLK1, TLK2, TNIK, TNK1, TNK2, TNKS, TP53, TP53BP2, TPCN1, TRIB1, TRIB2,
TRIB3, TRIM28, TRIO, TRPV5, TSSK1B, TSSK2, TSSK3, TSSK4, TSSK6, TTBK1, TTBK2, TTN, TXK, TYK2, TYRO3, UBC, UBD, UIMC1, ULK1, ULK2, ULK4, UPF1, USH1G, USP39, VARS1,
VCAM1, VCP, VRK3, VSX1, WASF1, WEE2, WNK2, WNK3, YES1, YWHAB, YWHAE, YWHAG, YWHAH, YWHAQ, YWHAZ, ZAP70, ZHX1
